Organism: Homo sapiens
Source: miEAA, NPInter mature

microRNAs (90):
hsa-miR-103a-2-5p hsa-miR-106a-3p hsa-miR-106b-3p hsa-miR-107 hsa-miR-1207-3p hsa-miR-1231 hsa-miR-1246 hsa-miR-1262 hsa-miR-1276 hsa-miR-1286 hsa-miR-132-3p hsa-miR-153-3p hsa-miR-154-3p hsa-miR-186-3p hsa-miR-18a-3p hsa-miR-18b-5p hsa-miR-191-3p hsa-miR-193a-3p hsa-miR-193b-3p hsa-miR-194-3p hsa-miR-1972 hsa-miR-205-5p hsa-miR-20b-3p hsa-miR-212-3p hsa-miR-212-5p
hsa-miR-214-3p hsa-miR-216a-3p hsa-miR-219a-1-3p hsa-miR-221-3p hsa-miR-2278 hsa-miR-27b-3p hsa-miR-299-3p hsa-miR-302a-3p hsa-miR-302b-3p hsa-miR-302d-3p hsa-miR-302e hsa-miR-3139 hsa-miR-3175 hsa-miR-331-3p hsa-miR-345-5p hsa-miR-361-3p hsa-miR-363-3p hsa-miR-365a-3p hsa-miR-365b-3p hsa-miR-3681-3p hsa-miR-372-3p hsa-miR-373-3p hsa-miR-379-3p hsa-miR-383-5p hsa-miR-422a
hsa-miR-424-5p hsa-miR-4252 hsa-miR-4271 hsa-miR-4291 hsa-miR-4294 hsa-miR-4329 hsa-miR-433-3p hsa-miR-455-3p hsa-miR-488-3p hsa-miR-490-3p hsa-miR-491-3p hsa-miR-493-5p hsa-miR-494-3p hsa-miR-495-3p hsa-miR-519d-3p hsa-miR-520a-5p hsa-miR-520b-3p hsa-miR-520c-3p hsa-miR-520d-5p hsa-miR-520e-3p hsa-miR-520f-3p hsa-miR-526b-3p hsa-miR-5688 hsa-miR-571 hsa-miR-590-3p
hsa-miR-591 hsa-miR-608 hsa-miR-616-3p hsa-miR-637 hsa-miR-638 hsa-miR-665 hsa-miR-668-3p hsa-miR-671-3p hsa-miR-758-3p hsa-miR-761 hsa-miR-876-5p hsa-miR-888-3p hsa-miR-892b hsa-miR-93-3p hsa-miR-934

microRNA set: ADD1
